Set: neural stem cell line
Species: Homo sapiens
Database: Harmonizome dataset TISSUES Text-mining Tissue Protein Expression Evidence Scores
Set type: tissue
Association: protein-tissue associations from automated text-mining of biomedical literature
Measurement: association by text-mining

Genes (68):
- ARHGDIG (Rho GDP dissociation inhibitor gamma)
- P4HA3 (prolyl 4-hydroxylase subunit alpha 3)
- NES (nestin)
- NDE1 (nudE neurodevelopment protein 1)
- PITX3 (paired like homeodomain 3)
- LASP1 (LIM and SH3 protein 1)
- CKAP4 (cytoskeleton associated protein 4)
- GFAP (glial fibrillary acidic protein)
- HIVEP2 (HIVEP zinc finger 2)
- MIR137 (microRNA 137)
- ARHGDIA (Rho GDP dissociation inhibitor alpha)
- NDEL1 (nudE neurodevelopment protein 1 like 1)
- LIMK2 (LIM domain kinase 2)
- EPB41L1 (erythrocyte membrane protein band 4.1 like 1)
- CIRBP (cold inducible RNA binding protein)
- RYK (receptor like tyrosine kinase)
- ELAVL2 (ELAV like RNA binding protein 2)
- GALC (galactosylceramidase)
- GDF11 (growth differentiation factor 11)
- SYCP3 (synaptonemal complex protein 3)
- LMX1B (LIM homeobox transcription factor 1 beta)
- GDNF (glial cell derived neurotrophic factor)
- USH2A (usherin)
- PAF1 (PAF1 component of Paf1/RNA polymerase II complex)
- NEUROD1 (neuronal differentiation 1)
- HDAC5 (histone deacetylase 5)
- NR4A2 (nuclear receptor subfamily 4 group A member 2)
- NEUROG1 (neurogenin 1)
- PPP1R1B (protein phosphatase 1 regulatory inhibitor subunit 1B)
- TNFRSF14 (TNF receptor superfamily member 14)
- BANF1 (barrier to autointegration nuclear assembly factor 1)
- THRSP (thyroid hormone responsive)
- BDNF (brain derived neurotrophic factor)
- XPO1 (exportin 1)
- FSCN3 (fascin actin-bundling protein 3)
- EN1 (engrailed homeobox 1)
- BNIP3 (BCL2 interacting protein 3)
- FSCN2 (fascin actin-bundling protein 2, retinal)
- LGR5 (leucine rich repeat containing G protein-coupled receptor 5)
- ATG7 (autophagy related 7)
- HDAC3 (histone deacetylase 3)
- CHAT (choline O-acetyltransferase)
- NGF (nerve growth factor)
- ELAVL3 (ELAV like RNA binding protein 3)
- SMAD2 (SMAD family member 2)
- SEBOX (SEBOX homeobox)
- TH (tyrosine hydroxylase)
- TUBG1 (tubulin gamma 1)
- FN1 (fibronectin 1)
- SYP (synaptophysin)
- NPM1 (nucleophosmin 1)
- RAC3 (Rac family small GTPase 3)
- RAC1 (Rac family small GTPase 1)
- DICER1 (dicer 1, ribonuclease III)
- ATIC (5-aminoimidazole-4-carboxamide ribonucleotide formyltransferase/IMP cyclohydrolase)
- FGF8 (fibroblast growth factor 8)
- FGF2 (fibroblast growth factor 2)
- PPP1R12A (protein phosphatase 1 regulatory subunit 12A)
- CHEK1 (checkpoint kinase 1)
- CASP3 (caspase 3)
- FSCN1 (fascin actin-bundling protein 1)
- CCND2 (cyclin D2)
- NOX4 (NADPH oxidase 4)
- PRKDC (protein kinase, DNA-activated, catalytic subunit)
- BCL2L1 (BCL2 like 1)
- PDGFRB (platelet derived growth factor receptor beta)
- TSPO (translocator protein)
- HLA-B (major histocompatibility complex, class I, B)
